Organism: Mus musculus
Source: MSigDB 2026.2.Mm, GO cellular component

Members (23):
- Adam10 (a disintegrin and metallopeptidase domain 10)
- Tspan33 (tetraspanin 33)
- C8a (complement component 8, alpha polypeptide)
- Bax (BCL2-associated X protein)
- C8g (complement component 8, gamma polypeptide)
- C8b (complement component 8, beta polypeptide)
- Pdzd11 (PDZ domain containing 11)
- Spg7 (SPG7, paraplegin matrix AAA peptidase subunit)
- C6 (complement component 6)
- Cd34 (CD34 antigen)
- Vdac1 (voltage-dependent anion channel 1)
- Slc25a5 (solute carrier family 25 (mitochondrial carrier, adenine nucleotide translocator), member 5)
- AI182371 (expressed sequence AI182371)
- Plekha7 (pleckstrin homology domain containing A7)
- C7 (complement component 7)
- Ppif (peptidylprolyl isomerase F (cyclophilin F))
- Slc25a31 (solute carrier family 25 (mitochondrial carrier; adenine nucleotide translocator), member 31)
- Hc (hemolytic complement)
- Afdn (afadin, adherens junction formation factor)
- Slc25a4 (solute carrier family 25 (mitochondrial carrier, adenine nucleotide translocator), member 4)
- Bak1 (BCL2-antagonist/killer 1)
- C9 (complement component 9)
- Bcl2 (B cell leukemia/lymphoma 2)

Set: GOCC_PORE_COMPLEX
pore complex
Exact source: GO:0046930
